# long QT syndrome 16

Organism: Homo sapiens
Source: GenCC gene-disease validity submissions

Genes (1):
- CALM3 (calmodulin 3): strong (autosomal dominant, Genomics England PanelApp); strong (autosomal dominant, Labcorp Genetics (formerly Invitae)) PMID:23040497 PMID:23388215

Identifier: MONDO:0032915
